GO term: pH-gated sodium channel activity
Species: Mus musculus
Database: Gene Ontology annotations
Description: A gated channel activity that enables the transmembrane transfer of a sodium ion by a channel that opens in response to a change in pH.
Identifier: GO:0160125
Parent terms: is a ligand-gated sodium channel activity; is a pH-gated monoatomic ion channel activity
Aspect: molecular function
Evidence codes: IBA biological aspect of ancestor; IDA direct assay; IEA electronic annotation; ISO sequence orthology; ISS sequence or structural similarity

Genes annotated directly (2):
- Asic2 (acid-sensing ion channel 2): enables, IDA PMID:9368048; IBA; ISO; IEA
- Asic3 (acid-sensing ion channel 3): enables, ISS; IBA; ISO; IEA
